Phosphate bond hydrolysis by NTPDase proteins
Homo sapiens, miEAA, miRPathDB Reactome mature

microRNAs (6):
hsa-miR-195-5p, hsa-miR-15a-5p, hsa-miR-30e-3p, hsa-miR-15b-5p, hsa-miR-30d-3p, hsa-miR-30a-3p
